Relations of Homo sapiens LPIN3 in curated interaction databases, through Pathway Commons

LPIN3 interacts with BIRC2 (IntAct/BioGRID) [PMID 28514442, 33961781]; BIRC6 (BioGRID) [PMID 33961781]; CAMKK1 (IntAct/BioGRID) [PMID 28514442, 33961781]; CAMSAP2 (IntAct/BioGRID) [PMID 27173435]; CBY1 (IntAct/BioGRID) [PMID 27173435]; CDC25C (IntAct/BioGRID) [PMID 27173435]; CGN (IntAct/BioGRID) [PMID 27173435]; COP1 (BioGRID) [PMID 37689310]; CSNK2A1 (IntAct/BioGRID) [PMID 28514442, 33961781]; CSNK2A2 (IntAct/BioGRID) [PMID 28514442, 33961781]; CWC25 (IntAct/BioGRID) [PMID 27173435]; DCAF4 (BioGRID) [PMID 37689310]; DCLK1 (IntAct/BioGRID) [PMID 27173435]; DENND1A (IntAct/BioGRID) [PMID 27173435]; DENND4C (IntAct/BioGRID) [PMID 27173435]; DYRK1A (BioGRID) [PMID 33961781]; EIF4E2 (IntAct/BioGRID) [PMID 27173435]; ENAH (BioGRID) [PMID 33961781]; GIGYF1 (IntAct/BioGRID) [PMID 27173435]; GIGYF2 (IntAct/BioGRID) [PMID 27173435]; GNB2 (BioGRID) [PMID 37689310]; HDAC4 (IntAct/BioGRID) [PMID 27173435]; HDAC6 (IntAct/BioGRID) [PMID 28514442, 33961781]; HULC (BioGRID) [PMID 32572027]; INPP5E (IntAct/BioGRID) [PMID 27173435].
LPIN3 interacts with KCTD3 (IntAct/BioGRID) [PMID 27173435]; KIF13B (IntAct/BioGRID) [PMID 27173435]; KSR1 (IntAct/BioGRID) [PMID 27173435]; LIMA1 (IntAct/BioGRID) [PMID 27173435]; LPIN1 (IntAct/BioGRID) [PMID 28514442, 33961781]; LPIN2 (IntAct/BioGRID) [PMID 28514442, 33961781]; LRFN1 (IntAct/BioGRID) [PMID 27173435]; MAGI1 (IntAct/BioGRID) [PMID 27173435]; MAPKAP1 (IntAct/BioGRID) [PMID 27173435]; MAST3 (IntAct/BioGRID) [PMID 27173435]; MEPCE (BioGRID) [PMID 29845934]; NADK (IntAct/BioGRID) [PMID 27173435]; NF1 (IntAct/BioGRID) [PMID 27173435]; NFXL1 (BioGRID) [PMID 33961781]; NOLC1 (IntAct/BioGRID) [PMID 30021884]; OSBPL6 (IntAct/BioGRID) [PMID 27173435]; PPM1H (IntAct/BioGRID) [PMID 27173435]; PPP1CA (IntAct) [PMID 25593058]; PTPN13 (IntAct/BioGRID) [PMID 27173435]; RALGPS2 (IntAct/BioGRID) [PMID 27173435]; RASAL2 (IntAct/BioGRID) [PMID 27173435]; RPTOR (IntAct/BioGRID) [PMID 27173435]; RTKN (IntAct/BioGRID) [PMID 27173435]; RTN4 (IntAct/BioGRID) [PMID 30021884]; SH3PXD2A (IntAct/BioGRID) [PMID 27173435].
LPIN3 interacts with SH3RF3 (IntAct/BioGRID) [PMID 27173435]; SIPA1L1 (IntAct/BioGRID) [PMID 27173435]; SMG6 (IntAct/BioGRID) [PMID 28514442, 33961781]; SRGAP2 (IntAct/BioGRID) [PMID 27173435]; TANC2 (IntAct/BioGRID) [PMID 27173435]; TESK2 (IntAct/BioGRID) [PMID 27173435]; TOP3B (BioGRID) [PMID 35748872]; TRAF2 (BioGRID) [PMID 33961781]; TUBA4A (BioGRID) [PMID 34079125]; USP7 (BioGRID) [PMID 36243803]; VASP (BioGRID) [PMID 33961781]; XPO1 (BioGRID) [PMID 26673895]; YWHAB (IntAct/BioGRID) [PMID 36931259]; YWHAE (IntAct/BioGRID) [PMID 35271311, 36931259]; YWHAG (IntAct/BioGRID) [PMID 28514442, 33961781, 36931259]; YWHAH (IntAct/BioGRID) [PMID 36931259]; YWHAQ (IntAct/BioGRID) [PMID 36931259]; YWHAZ (BioGRID) [PMID 35271311]; ZBTB21 (IntAct/BioGRID) [PMID 27173435]; ZNF638 (IntAct/BioGRID) [PMID 27173435].